Compounds and their targets, DrugCentral
Organism: Plasmodium berghei

acediasulfone: 6-hydroxymethyl-7,8-dihydropterin pyrophosphokinase (PPPK-DHPS; pIC50 4.75; unclassified)
dapsone: 6-hydroxymethyl-7,8-dihydropterin pyrophosphokinase (PPPK-DHPS; pIC50 4.91; unclassified)
